GO term: response to oxygen levels
Species: Arabidopsis thaliana
Database: Gene Ontology annotations
Description: Any process that results in a change in state or activity of a cell or an organism (in terms of movement, secretion, enzyme production, gene expression, etc.) as a result of a stimulus reflecting the presence, absence, or concentration of oxygen.
Identifier: GO:0070482
Parent terms: is a response to abiotic stimulus
Child terms with annotated genes: detection of oxygen (6); response to decreased oxygen levels (275); cellular response to oxygen levels (243)
Aspect: biological process
Evidence codes: IEP expression pattern; IMP mutant phenotype

Genes annotated directly (4):
- AT1G71520 (Integrase-type DNA-binding superfamily protein): involved in, IEP PMID:40847515
- NAR1 (ferredoxin hydrogenase): acts upstream of or within, IMP PMID:23639116
- AT5G51190 (Integrase-type DNA-binding superfamily protein): involved in, IEP PMID:40847515
- ERF6 (ethylene responsive element binding factor 6): involved in, IEP PMID:40847515

Further genes annotated to more specific terms (276):
AT4G29780, NHL3, AT1G33055, SUS1, NPR1, AT2G32210, AT1G25550, AT2G25735, CBP60G, STOP1, TCH3, ASP2, ACBP2, TCH4, AT1G72900, ACBP6, AT1G59860, DREB2A, AT1G02360, NUDT4, DOGT1, FLOT1, RAP2.2, AT5G58120, PERK9,
AT4G27280, AT3G14100, AT4G27450, AT1G50740, AT1G07400, GID1A, HSPRO2, AT2G44800, WRKY70, EIR1, RBOHD, GLX2-1, AT5G66985, AT-HSFB2B, TIL, HRS1, AT3G10020, ZAT7, XTH18, AT1G57630, AT3G11490, AT2G36580, AT1G72920, AT4G33070, CRL1,
SRC2, MYB30, MKK9, CYP707A1, AT3G60520, GSTF8, GGT1, WRKY22, AT3G10040, PSK4, AT4G32480, AT4G24110, CYP82C2, LSD1, CYP707A3, AT1G15010, AT2G33585, UKL3, AT4G30370, AT2G41090, AT1G66880, CAMBP25, AT5G19120, TEM1, AT1G26800,
AT5G65207, AT4G24160, PDC2, AUF2, AT3G07350, RAV1, EBP, SPX2, MAPKKK13, FBA6, AT4G30380, ACBP5, BBX29, HSFA2, AT3G46080, AT1G72940, CP12-3, PBS3, AT4G20860, EIN3, AT1G32928, AT5G45630, PER4, RAP2.12, AT5G47060,
AT1G54050, AT5G66650, CZF1, AT1G66090, AT1G59660, SZF1, UCP5, EDS1, AT1G30720, PS2, DIC2, AT5G63130, MEE14, SGT1A, AT5G54940, AT3G52800, AT4G34150, TIP, AGC2-1, SRG3, CYP707A2, AT2G31810, FTM1, CIPK25, AT1G68670,
AT5G15120, ADH1, AT3G27220, EIF4A-III, AT1G26410, AT2G42670, ERF71, ERD15, HSP101, OPR1, KIN10, AT3G03280, AT2G36220, NUDT7, DIN10, SRO4, STY46, AT1G69890, LBD41, AT5G19240, AT2G14247, AT1G23710, FBS1, AT4G19880, AT3G22550,
AT1G19020, AT3G02555, ACBP3, PHI-1, ERD5, HSP17.4, ZAT6, AT5G39890, HSP17.6II, AT1G67360, AT3G06435, PP2-A11, AT1G76600, CYP81F2, GAE1, NAC102, AT1G26270, PLA2A, AT5G35735, AT1G78850, AT1G19530, AT1G14550, ETR2, STZ, AT3G03270,
DMR6, AT3G23170, AT3G58670, AT1G76640, RTFL12, HSP17.6A, BCB, ALAAT2, AT3G13310, ACR7, AT4G27657, RHA2B, AT3G03670, CTR1, AT4G33560, SPX1, AT1G13360, AT5G42200, AT2G18670, AT1G66180, PAP1, GILP, SRO5, SERK4, AT3G04640,
UGT73B3, AT1G21550, ATAF1, RHL41, AT4G10265, AT1G78070, BPS3, ERF4, AT5G44730, PDC3, AT2G23270, CML38, PME1, S6K2, AT4G19520, RMA3, RAV2, AT1G03220, LUG, SEU, CML37, AT1G18490, FBA7, AT5G42050, PROPEP3,
CNI1, LUH, AT5G19230, AT1G10140, BTS, AT5G03380, PFK3, AT2G32200, AT5G37670, GLB3, ERF73, GDPD2, CBSX5, AT5G20790, SUS4, AT5G01320, AT3G56880, AT1G72910, PAD4, ATHSP22.0, AT1G07135, AT1G65490, HB1, AT3G24715, PI4K GAMMA 4,
SUS2, FMO1, NIP2;1, AT1G72430, AT1G53620, AT4G37710, WRKY46, AT1G26380, AT1G68620, AT2G26190, AT3G55790, MES10, GA2OX2, MBF1C, AlaAT1, AT1G14200, AT1G66080, EXL2, VIN3, AT1G07870, SCL13, ARI12, AT1G74940, AT5G57510, PBP1,
CP12-2
